Organism: Homo sapiens
Source: DISEASES (Jensen lab), knowledge channel; confidence from 1 to 5

Genes annotated directly (1):
- TGM5 (transglutaminase 5): confidence 5, MedlinePlus

Term: peeling skin syndrome 2
A peeling skin syndrome that has material basis in homozygous or compound heterozygous mutation in the TGM5 gene on chromosome 15q15.2.
Identifier: DOID:0070521
Synonyms: acral peeling skin syndrome; APSS; peeling skin syndrome, acral type; PSS2; TGM5-RELATED CONDITION; TGM5-RELATED DISORDERS
Parent terms: is a peeling skin syndrome
